DNA replication preinitiation complex assembly
Saccharomyces cerevisiae S288C, Gene Ontology annotations

The aggregation, arrangement and bonding together of a set of components to form the DNA replication preinitiation complex, a protein-DNA complex that is assembled at DNA replication origins as part of initiation of DNA replication. The complex consists of proteins that initiate the DNA binding, melt the helix and enable helicase activity.

Identifier: GO:0071163
Synonyms: DNA replication preinitiation complex formation; pre-IC complex assembly
Parent terms: is a cell cycle process; is a protein-DNA complex assembly; part of nuclear DNA replication
Child terms with annotated genes: mitotic DNA replication preinitiation complex assembly (3)
Aspect: biological process
Evidence codes: IEA electronic annotation; IMP mutant phenotype

Genes annotated directly (1):
- SLD2 (Sld2p): involved in, IMP PMID:20231317; IEA

Further genes annotated to more specific terms (2):
CDC45, CDC7
